# EPOR

Organism: Homo sapiens
Source: Harmonizome dataset Pathway Commons Protein-Protein Interactions
Set type: interacting protein
Association: protein-protein associations from low-throughput or high-throughput protein-protein interaction data
Measurement: association by data aggregation

erythropoietin receptor. This gene encodes the erythropoietin receptor which is a member of the cytokine receptor family. Upon erythropoietin binding, this receptor activates Jak2 tyrosine kinase which activates different intracellular pathways including: Ras/MAP kinase, phosphatidylinositol 3-kinase and STAT transcription factors. The stimulated erythropoietin receptor appears to have a role in erythroid cell survival. Defects in the erythropoietin receptor may produce erythroleukemia and familial erythrocytosis. Dysregulation of this gene may affect the growth of certain tumors. Alternate splicing results in multiple transcript variants.[provided by RefSeq, May 2010] (NCBI Entrez Gene Database, 2057)

Genes (57):
- ATXN2L (ataxin 2 like)
- BTK (Bruton tyrosine kinase)
- BTRC (beta-transducin repeat containing E3 ubiquitin protein ligase)
- CBL (Cbl proto-oncogene)
- CISH (cytokine inducible SH2 containing protein)
- CRKL (CRK like proto-oncogene, adaptor protein)
- CSF2RB (colony stimulating factor 2 receptor subunit beta)
- EPO (erythropoietin)
- GAB1 (GRB2 associated binding protein 1)
- GAB2 (GRB2 associated binding protein 2)
- GNAI1 (G protein subunit alpha i1)
- GRAP (GRB2 related adaptor protein)
- GRB2 (growth factor receptor bound protein 2)
- IL3RA (interleukin 3 receptor subunit alpha)
- INPP5D (inositol polyphosphate-5-phosphatase D)
- IRS2 (insulin receptor substrate 2)
- JAK2 (Janus kinase 2)
- KIT (KIT proto-oncogene, receptor tyrosine kinase)
- KITLG (KIT ligand)
- KLK3 (kallikrein related peptidase 3)
- LYN (LYN proto-oncogene, Src family tyrosine kinase)
- MAPK1 (mitogen-activated protein kinase 1)
- MAPK14 (mitogen-activated protein kinase 14)
- MAPK3 (mitogen-activated protein kinase 3)
- MAPK8 (mitogen-activated protein kinase 8)
- MST1R (macrophage stimulating 1 receptor)
- NFKB1 (nuclear factor kappa B subunit 1)
- NOSIP (nitric oxide synthase interacting protein)
- PIK3R1 (phosphoinositide-3-kinase regulatory subunit 1)
- PLCG1 (phospholipase C gamma 1)
- PLCG2 (phospholipase C gamma 2)
- PTPN1 (protein tyrosine phosphatase non-receptor type 1)
- PTPN11 (protein tyrosine phosphatase non-receptor type 11)
- PTPN6 (protein tyrosine phosphatase non-receptor type 6)
- PTPRB (protein tyrosine phosphatase receptor type B)
- PTPRC (protein tyrosine phosphatase receptor type C)
- PTPRG (protein tyrosine phosphatase receptor type G)
- PTPRJ (protein tyrosine phosphatase receptor type J)
- PTPRO (protein tyrosine phosphatase receptor type O)
- RACK1 (receptor for activated C kinase 1)
- RAP1A (RAP1A, member of RAS oncogene family)
- SH2B2 (SH2B adaptor protein 2)
- SH2B3 (SH2B adaptor protein 3)
- SHC1 (SHC adaptor protein 1)
- SOCS2 (suppressor of cytokine signaling 2)
- SOCS3 (suppressor of cytokine signaling 3)
- SOS1 (SOS Ras/Rac guanine nucleotide exchange factor 1)
- SRC (SRC proto-oncogene, non-receptor tyrosine kinase)
- STAT1 (signal transducer and activator of transcription 1)
- STAT5A (signal transducer and activator of transcription 5A)
- STAT5B (signal transducer and activator of transcription 5B)
- SYK (spleen associated tyrosine kinase)
- SYP (synaptophysin)
- TEC (tec protein tyrosine kinase)
- UBC (ubiquitin C)
- VAV1 (vav guanine nucleotide exchange factor 1)
- VAV2 (vav guanine nucleotide exchange factor 2)

Link: http://www.ncbi.nlm.nih.gov/gene/2057
